# bone structure disease

Organism: Mus musculus
Source: Rat Genome Database disease ontology annotations
Further genes annotated only to more specific terms: 381
Evidence codes: IAGP association of genotype and phenotype; ISO sequence orthology

A bone disease that has material basis in an abnormality in the location or function of the skeletal structure.

Genes annotated directly (11):
- Col1a1 (collagen, type I, alpha 1): ISO from ClinVar PMID:25741868
- Ptpn11 (protein tyrosine phosphatase, non-receptor type 11): ISO from ClinVar PMID:11704759
- Sec24d (SEC24 homolog D, COPII coat complex component): ISO from ClinVar PMID:16199547
- Mecp2 (methyl CpG binding protein 2): ISO from ClinVar PMID:25741868
- Postn (periostin, osteoblast specific factor): IAGP from MouseDO
- Nbas (neuroblastoma amplified sequence): ISO from ClinVar PMID:25741868
- Iars2 (isoleucine-tRNA synthetase 2, mitochondrial): ISO from ClinVar PMID:25741868
- Ghr (growth hormone receptor): ISO from ClinVar PMID:15055350
- Prelp (proline arginine-rich end leucine-rich repeat): ISO from ClinVar PMID:25741868
- Polr3b (polymerase (RNA) III (DNA directed) polypeptide B): ISO from ClinVar PMID:22036172
- Qrfpr (pyroglutamylated RFamide peptide receptor): IAGP from MouseDO

Identifier: DOID:0080010
Synonyms: ABNORMAL BONE STRUCTURE
Parent terms: is a bone disease
Child terms with annotated genes: scoliosis (308); bone deterioration disease (51); spondylosis (6); spondylolysis (4); spondylolisthesis (1); Spinal Curvatures (338)
